# retinal blood vessel morphogenesis (GO:0061304)

Organism: Mus musculus
Source: miEAA, GO Annotations indirect mature

microRNAs (15):
- mmu-miR-124-3p
- mmu-miR-129-5p
- mmu-miR-15a-5p
- mmu-miR-181a-5p
- mmu-miR-184-3p
- mmu-miR-1843b-5p
- mmu-miR-1897-5p
- mmu-miR-19a-3p
- mmu-miR-1b-3p
- mmu-miR-24-3p
- mmu-miR-29a-3p
- mmu-miR-29b-3p
- mmu-miR-3057-5p
- mmu-miR-31-5p
- mmu-miR-9-5p
